# rab27b

Organism: Homo sapiens
Source: Harmonizome dataset GeneRIF Biological Term Annotations
Set type: biological term
Association: gene-biological term associations from literature-supported statements describing functions of genes
Measurement: association by literature curation

RAB27B, member RAS oncogene family. Members of the Rab protein family, including RAB27B, are prenylated, membrane-bound proteins involved in vesicular fusion and trafficking (Chen et al., 1997 [PubMed 9066979]).[supplied by OMIM, Nov 2010] (NCBI Entrez Gene Database, 5874)

Genes (8):
KIT, KITLG, MIR23B, MLPH, MYO5A, MYRIP, RAB27A, RAB27B
